Organism: Homo sapiens
Source: Enrichr library WikiPathways 2016
Set type: genes taking part in a curated pathway
Resource: http://www.wikipathways.org/index.php/Download_Pathways

Genes (28):
- MAP2 (microtubule associated protein 2)
- GSK3B (glycogen synthase kinase 3 beta)
- ACHE (acetylcholinesterase (Yt blood group))
- ECE1 (endothelin converting enzyme 1)
- CYP1A1 (cytochrome P450 family 1 subfamily A member 1)
- PER2 (period circadian regulator 2)
- NFKB1 (nuclear factor kappa B subunit 1)
- PRKCA (protein kinase C alpha)
- MAOA (monoamine oxidase A)
- CSNK1E (casein kinase 1 epsilon)
- CLOCK (clock circadian regulator)
- CRY1 (cryptochrome circadian regulator 1)
- PER1 (period circadian regulator 1)
- CAMK2A (calcium/calmodulin dependent protein kinase II alpha)
- CRY2 (cryptochrome circadian regulator 2)
- CYP1B1 (cytochrome P450 family 1 subfamily B member 1)
- FOXO1 (forkhead box O1)
- CYP2D6 (cytochrome P450 family 2 subfamily D member 6 (gene/pseudogene))
- PER3 (period circadian regulator 3)
- EDN1 (endothelin 1)
- BMAL1 (basic helix-loop-helix ARNT like 1)
- CSNK1D (casein kinase 1 delta)
- CALM1 (calmodulin 1)
- CYP2C19 (cytochrome P450 family 2 subfamily C member 19)
- ADRB1 (adrenoceptor beta 1)
- APOE (apolipoprotein E)
- CYP1A2 (cytochrome P450 family 1 subfamily A member 2)
- CALM2 (calmodulin 2)

Set: Melatonin metabolism and effects Homo sapiens WP3298
